Organism: Homo sapiens
Source: GTRD 20.06 (part 3 of 7)
Method: at least one ChIP-seq meta-cluster of the factor in the promoter, -1000 to +100 bp from the transcription start site

Bound genes, continued:
ENSG00000228161, ENSG00000228175, ENSG00000228201, ENSG00000228261, ENSG00000228265, ENSG00000228274, ENSG00000228288, ENSG00000228293, ENSG00000228323, ENSG00000228327, ENSG00000228352, ENSG00000228393, ENSG00000228404, ENSG00000228432, ENSG00000228485, ENSG00000228543, ENSG00000228589, ENSG00000228590, ENSG00000228601, ENSG00000228616, ENSG00000228620, ENSG00000228624, ENSG00000228639, ENSG00000228700, ENSG00000228737,
ENSG00000228782, ENSG00000228791, ENSG00000228801, ENSG00000228816, ENSG00000228835, ENSG00000228839, ENSG00000228872, ENSG00000228903, ENSG00000228956, ENSG00000229036, ENSG00000229052, ENSG00000229068, ENSG00000229092, ENSG00000229097, ENSG00000229167, ENSG00000229182, ENSG00000229186, ENSG00000229204, ENSG00000229228, ENSG00000229276, ENSG00000229291, ENSG00000229303, ENSG00000229338, ENSG00000229386, ENSG00000229388,
ENSG00000229407, ENSG00000229498, ENSG00000229539, ENSG00000229559, ENSG00000229582, ENSG00000229609, ENSG00000229666, ENSG00000229694, ENSG00000229715, ENSG00000229766, ENSG00000229862, ENSG00000229931, ENSG00000229947, ENSG00000229989, ENSG00000230021, ENSG00000230091, ENSG00000230124, ENSG00000230138, ENSG00000230155, ENSG00000230157, ENSG00000230185, ENSG00000230216, ENSG00000230310, ENSG00000230312, ENSG00000230313,
ENSG00000230322, ENSG00000230337, ENSG00000230385, ENSG00000230398, ENSG00000230438, ENSG00000230492, ENSG00000230515, ENSG00000230530, ENSG00000230570, ENSG00000230585, ENSG00000230593, ENSG00000230641, ENSG00000230647, ENSG00000230658, ENSG00000230690, ENSG00000230695, ENSG00000230710, ENSG00000230731, ENSG00000230832, ENSG00000230866, ENSG00000230952, ENSG00000230955, ENSG00000231113, ENSG00000231150, ENSG00000231154,
ENSG00000231170, ENSG00000231188, ENSG00000231196, ENSG00000231207, ENSG00000231265, ENSG00000231292, ENSG00000231294, ENSG00000231304, ENSG00000231386, ENSG00000231392, ENSG00000231397, ENSG00000231398, ENSG00000231424, ENSG00000231441, ENSG00000231529, ENSG00000231544, ENSG00000231547, ENSG00000231550, ENSG00000231584, ENSG00000231703, ENSG00000231711, ENSG00000231770, ENSG00000231793, ENSG00000231799, ENSG00000231802,
ENSG00000231808, ENSG00000231840, ENSG00000231856, ENSG00000231881, ENSG00000231920, ENSG00000231988, ENSG00000231991, ENSG00000232022, ENSG00000232065, ENSG00000232081, ENSG00000232098, ENSG00000232104, ENSG00000232118, ENSG00000232202, ENSG00000232208, ENSG00000232298, ENSG00000232334, ENSG00000232350, ENSG00000232354, ENSG00000232412, ENSG00000232445, ENSG00000232480, ENSG00000232504, ENSG00000232528, ENSG00000232603,
ENSG00000232633, ENSG00000232756, ENSG00000232799, ENSG00000232823, ENSG00000232830, ENSG00000232874, ENSG00000232909, ENSG00000232912, ENSG00000232963, ENSG00000233021, ENSG00000233038, ENSG00000233058, ENSG00000233081, ENSG00000233098, ENSG00000233099, ENSG00000233108, ENSG00000233170, ENSG00000233183, ENSG00000233203, ENSG00000233246, ENSG00000233255, ENSG00000233304, ENSG00000233383, ENSG00000233396, ENSG00000233410,
ENSG00000233456, ENSG00000233483, ENSG00000233487, ENSG00000233491, ENSG00000233492, ENSG00000233509, ENSG00000233529, ENSG00000233547, ENSG00000233626, ENSG00000233672, ENSG00000233695, ENSG00000233712, ENSG00000233720, ENSG00000233730, ENSG00000233780, ENSG00000233797, ENSG00000233806, ENSG00000233825, ENSG00000233937, ENSG00000233975, ENSG00000233990, ENSG00000234026, ENSG00000234062, ENSG00000234076, ENSG00000234174,
ENSG00000234233, ENSG00000234261, ENSG00000234279, ENSG00000234281, ENSG00000234336, ENSG00000234350, ENSG00000234457, ENSG00000234494, ENSG00000234509, ENSG00000234535, ENSG00000234568, ENSG00000234571, ENSG00000234614, ENSG00000234663, ENSG00000234685, ENSG00000234688, ENSG00000234690, ENSG00000234695, ENSG00000234789, ENSG00000234816, ENSG00000234832, ENSG00000235013, ENSG00000235020, ENSG00000235035, ENSG00000235058,
ENSG00000235084, ENSG00000235151, ENSG00000235159, ENSG00000235181, ENSG00000235189, ENSG00000235214, ENSG00000235237, ENSG00000235280, ENSG00000235286, ENSG00000235308, ENSG00000235354, ENSG00000235361, ENSG00000235494, ENSG00000235501, ENSG00000235518, ENSG00000235586, ENSG00000235609, ENSG00000235665, ENSG00000235669, ENSG00000235734, ENSG00000235790, ENSG00000235910, ENSG00000235944, ENSG00000235988, ENSG00000236008,
ENSG00000236015, ENSG00000236021, ENSG00000236030, ENSG00000236053, ENSG00000236153, ENSG00000236200, ENSG00000236208, ENSG00000236269, ENSG00000236274, ENSG00000236307, ENSG00000236318, ENSG00000236349, ENSG00000236352, ENSG00000236386, ENSG00000236473, ENSG00000236514, ENSG00000236519, ENSG00000236527, ENSG00000236542, ENSG00000236591, ENSG00000236603, ENSG00000236617, ENSG00000236643, ENSG00000236677, ENSG00000236698,
ENSG00000236731, ENSG00000236751, ENSG00000236807, ENSG00000236869, ENSG00000237004, ENSG00000237021, ENSG00000237027, ENSG00000237054, ENSG00000237092, ENSG00000237126, ENSG00000237138, ENSG00000237166, ENSG00000237193, ENSG00000237268, ENSG00000237298, ENSG00000237301, ENSG00000237380, ENSG00000237436, ENSG00000237494, ENSG00000237499, ENSG00000237517, ENSG00000237601, ENSG00000237637, ENSG00000237655, ENSG00000237687,
ENSG00000237691, ENSG00000237701, ENSG00000237753, ENSG00000237786, ENSG00000237797, ENSG00000237854, ENSG00000237879, ENSG00000237945, ENSG00000237947, ENSG00000237980, ENSG00000238018, ENSG00000238045, ENSG00000238063, ENSG00000238123, ENSG00000238132, ENSG00000238141, ENSG00000238150, ENSG00000238164, ENSG00000238166, ENSG00000238221, ENSG00000238279, ENSG00000238287, ENSG00000238290, ENSG00000238344, ENSG00000238755,
ENSG00000239280, ENSG00000239523, ENSG00000239524, ENSG00000239528, ENSG00000239569, ENSG00000239828, ENSG00000239899, ENSG00000239969, ENSG00000239985, ENSG00000240006, ENSG00000240050, ENSG00000240063, ENSG00000240132, ENSG00000240216, ENSG00000240429, ENSG00000240524, ENSG00000240535, ENSG00000240666, ENSG00000240759, ENSG00000240774, ENSG00000240790, ENSG00000240875, ENSG00000241146, ENSG00000241464, ENSG00000241478,
ENSG00000241573, ENSG00000241641, ENSG00000241990, ENSG00000242073, ENSG00000242136, ENSG00000242142, ENSG00000242198, ENSG00000242242, ENSG00000242244, ENSG00000242337, ENSG00000242444, ENSG00000242686, ENSG00000242735, ENSG00000242736, ENSG00000242756, ENSG00000242770, ENSG00000242797, ENSG00000243024, ENSG00000243044, ENSG00000243094, ENSG00000243193, ENSG00000243225, ENSG00000243243, ENSG00000243280, ENSG00000243479,
ENSG00000243501, ENSG00000243694, ENSG00000243766, ENSG00000243832, ENSG00000244036, ENSG00000244039, ENSG00000244167, ENSG00000244239, ENSG00000244265, ENSG00000244300, ENSG00000244301, ENSG00000244513, ENSG00000244560, ENSG00000244573, ENSG00000244619, ENSG00000244627, ENSG00000244649, ENSG00000244652, ENSG00000244668, ENSG00000244879, ENSG00000245059, ENSG00000245261, ENSG00000245281, ENSG00000245322, ENSG00000245330,
ENSG00000245468, ENSG00000245526, ENSG00000245552, ENSG00000245694, ENSG00000245750, ENSG00000245768, ENSG00000245904, ENSG00000245910, ENSG00000245958, ENSG00000246095, ENSG00000246250, ENSG00000246263, ENSG00000246323, ENSG00000246334, ENSG00000246560, ENSG00000246889, ENSG00000246898, ENSG00000247199, ENSG00000247317, ENSG00000247324, ENSG00000247373, ENSG00000247570, ENSG00000247699, ENSG00000247735, ENSG00000247844,
ENSG00000247993, ENSG00000248050, ENSG00000248092, ENSG00000248101, ENSG00000248121, ENSG00000248122, ENSG00000248161, ENSG00000248227, ENSG00000248235, ENSG00000248275, ENSG00000248302, ENSG00000248459, ENSG00000248461, ENSG00000248503, ENSG00000248571, ENSG00000248587, ENSG00000248693, ENSG00000248727, ENSG00000248740, ENSG00000248807, ENSG00000248821, ENSG00000248884, ENSG00000248925, ENSG00000248993, ENSG00000248996,
ENSG00000249026, ENSG00000249085, ENSG00000249096, ENSG00000249112, ENSG00000249141, ENSG00000249216, ENSG00000249238, ENSG00000249240, ENSG00000249249, ENSG00000249262, ENSG00000249333, ENSG00000249372, ENSG00000249378, ENSG00000249421, ENSG00000249423, ENSG00000249494, ENSG00000249572, ENSG00000249650, ENSG00000249661, ENSG00000249673, ENSG00000249679, ENSG00000249738, ENSG00000249740, ENSG00000249773, ENSG00000249806,
ENSG00000249819, ENSG00000249846, ENSG00000249881, ENSG00000249898, ENSG00000249996, ENSG00000250061, ENSG00000250068, ENSG00000250115, ENSG00000250129, ENSG00000250159, ENSG00000250195, ENSG00000250222, ENSG00000250264, ENSG00000250282, ENSG00000250299, ENSG00000250362, ENSG00000250387, ENSG00000250522, ENSG00000250562, ENSG00000250600, ENSG00000250634, ENSG00000250644, ENSG00000250654, ENSG00000250666, ENSG00000250692,
ENSG00000250705, ENSG00000250740, ENSG00000250770, ENSG00000250850, ENSG00000250900, ENSG00000250938, ENSG00000251003, ENSG00000251015, ENSG00000251079, ENSG00000251118, ENSG00000251131, ENSG00000251151, ENSG00000251161, ENSG00000251209, ENSG00000251298, ENSG00000251301, ENSG00000251357, ENSG00000251396, ENSG00000251445, ENSG00000251508, ENSG00000251535, ENSG00000251537, ENSG00000251583, ENSG00000251604, ENSG00000251675,
ENSG00000251680, ENSG00000251682, ENSG00000251685, ENSG00000252139, ENSG00000252192, ENSG00000252200, ENSG00000252211, ENSG00000252409, ENSG00000252719, ENSG00000252839, ENSG00000253047, ENSG00000253105, ENSG00000253111, ENSG00000253120, ENSG00000253133, ENSG00000253172, ENSG00000253186, ENSG00000253196, ENSG00000253242, ENSG00000253257, ENSG00000253269, ENSG00000253320, ENSG00000253330, ENSG00000253355, ENSG00000253390,
ENSG00000253396, ENSG00000253428, ENSG00000253445, ENSG00000253460, ENSG00000253535, ENSG00000253549, ENSG00000253552, ENSG00000253582, ENSG00000253603, ENSG00000253618, ENSG00000253631, ENSG00000253633, ENSG00000253653, ENSG00000253666, ENSG00000253669, ENSG00000253677, ENSG00000253688, ENSG00000253691, ENSG00000253695, ENSG00000253720, ENSG00000253771, ENSG00000253794, ENSG00000253798, ENSG00000253817, ENSG00000253819,
ENSG00000253820, ENSG00000253823, ENSG00000253852, ENSG00000253865, ENSG00000253869, ENSG00000253874, ENSG00000253882, ENSG00000253884, ENSG00000253906, ENSG00000253908, ENSG00000253917, ENSG00000253924, ENSG00000253981, ENSG00000254010, ENSG00000254027, ENSG00000254042, ENSG00000254054, ENSG00000254079, ENSG00000254091, ENSG00000254099, ENSG00000254215, ENSG00000254223, ENSG00000254233, ENSG00000254240, ENSG00000254275,
ENSG00000254286, ENSG00000254292, ENSG00000254308, ENSG00000254309, ENSG00000254333, ENSG00000254363, ENSG00000254367, ENSG00000254427, ENSG00000254433, ENSG00000254455, ENSG00000254489, ENSG00000254536, ENSG00000254610, ENSG00000254618, ENSG00000254621, ENSG00000254635, ENSG00000254678, ENSG00000254692, ENSG00000254699, ENSG00000254732, ENSG00000254762, ENSG00000254779, ENSG00000254780, ENSG00000254791, ENSG00000254854,
ENSG00000254860, ENSG00000254887, ENSG00000254906, ENSG00000254929, ENSG00000254949, ENSG00000254952, ENSG00000254979, ENSG00000255045, ENSG00000255050, ENSG00000255054, ENSG00000255073, ENSG00000255091, ENSG00000255093, ENSG00000255104, ENSG00000255121, ENSG00000255136, ENSG00000255139, ENSG00000255144, ENSG00000255145, ENSG00000255159, ENSG00000255166, ENSG00000255198, ENSG00000255234, ENSG00000255236, ENSG00000255254,
ENSG00000255267, ENSG00000255292, ENSG00000255311, ENSG00000255339, ENSG00000255400, ENSG00000255432, ENSG00000255439, ENSG00000255507, ENSG00000255508, ENSG00000255513, ENSG00000255517, ENSG00000255518, ENSG00000255533, ENSG00000255539, ENSG00000255568, ENSG00000255585, ENSG00000255641, ENSG00000255663, ENSG00000255704, ENSG00000255726, ENSG00000255727, ENSG00000255760, ENSG00000255790, ENSG00000255819, ENSG00000255835,
ENSG00000255872, ENSG00000255921, ENSG00000255949, ENSG00000255966, ENSG00000255968, ENSG00000255992, ENSG00000256028, ENSG00000256030, ENSG00000256073, ENSG00000256100, ENSG00000256159, ENSG00000256164, ENSG00000256171, ENSG00000256206, ENSG00000256248, ENSG00000256262, ENSG00000256350, ENSG00000256372, ENSG00000256377, ENSG00000256407, ENSG00000256500, ENSG00000256514, ENSG00000256566, ENSG00000256591, ENSG00000256594,
ENSG00000256632, ENSG00000256646, ENSG00000256742, ENSG00000256804, ENSG00000256810, ENSG00000256825, ENSG00000256861, ENSG00000256925, ENSG00000256950, ENSG00000256966, ENSG00000256982, ENSG00000257052, ENSG00000257135, ENSG00000257137, ENSG00000257155, ENSG00000257157, ENSG00000257221, ENSG00000257225, ENSG00000257252, ENSG00000257303, ENSG00000257327, ENSG00000257341, ENSG00000257355, ENSG00000257379, ENSG00000257433,
ENSG00000257489, ENSG00000257512, ENSG00000257545, ENSG00000257599, ENSG00000257622, ENSG00000257657, ENSG00000257681, ENSG00000257718, ENSG00000257767, ENSG00000257800, ENSG00000257808, ENSG00000257818, ENSG00000257839, ENSG00000257878, ENSG00000257896, ENSG00000257897, ENSG00000257921, ENSG00000257953, ENSG00000257966, ENSG00000257985, ENSG00000258017, ENSG00000258048, ENSG00000258082, ENSG00000258101, ENSG00000258168,
ENSG00000258186, ENSG00000258230, ENSG00000258253, ENSG00000258256, ENSG00000258285, ENSG00000258311, ENSG00000258325, ENSG00000258352, ENSG00000258376, ENSG00000258384, ENSG00000258404, ENSG00000258446, ENSG00000258457, ENSG00000258465, ENSG00000258474, ENSG00000258503, ENSG00000258529, ENSG00000258539, ENSG00000258591, ENSG00000258620, ENSG00000258623, ENSG00000258633, ENSG00000258653, ENSG00000258655, ENSG00000258658,
ENSG00000258665, ENSG00000258674, ENSG00000258691, ENSG00000258704, ENSG00000258728, ENSG00000258777, ENSG00000258790, ENSG00000258863, ENSG00000258881, ENSG00000258887, ENSG00000258924, ENSG00000258957, ENSG00000258982, ENSG00000258989, ENSG00000258999, ENSG00000259003, ENSG00000259013, ENSG00000259053, ENSG00000259054, ENSG00000259060, ENSG00000259066, ENSG00000259080, ENSG00000259084, ENSG00000259088, ENSG00000259106,
ENSG00000259115, ENSG00000259130, ENSG00000259132, ENSG00000259157, ENSG00000259161, ENSG00000259164, ENSG00000259167, ENSG00000259171, ENSG00000259228, ENSG00000259235, ENSG00000259238, ENSG00000259239, ENSG00000259242, ENSG00000259251, ENSG00000259275, ENSG00000259316, ENSG00000259319, ENSG00000259342, ENSG00000259347, ENSG00000259349, ENSG00000259353, ENSG00000259354, ENSG00000259409, ENSG00000259424, ENSG00000259425,
ENSG00000259467, ENSG00000259498, ENSG00000259522, ENSG00000259564, ENSG00000259577, ENSG00000259579, ENSG00000259580, ENSG00000259595, ENSG00000259630, ENSG00000259635, ENSG00000259641, ENSG00000259685, ENSG00000259687, ENSG00000259709, ENSG00000259738, ENSG00000259747, ENSG00000259753, ENSG00000259774, ENSG00000259775, ENSG00000259784, ENSG00000259788, ENSG00000259826, ENSG00000259827, ENSG00000259838, ENSG00000259843,
ENSG00000259844, ENSG00000259848, ENSG00000259867, ENSG00000259910, ENSG00000259918, ENSG00000259943, ENSG00000259953, ENSG00000259984, ENSG00000260000, ENSG00000260007, ENSG00000260018, ENSG00000260031, ENSG00000260057, ENSG00000260093, ENSG00000260101, ENSG00000260103, ENSG00000260148, ENSG00000260170, ENSG00000260173, ENSG00000260186, ENSG00000260209, ENSG00000260213, ENSG00000260219, ENSG00000260233, ENSG00000260249,
ENSG00000260274, ENSG00000260281, ENSG00000260282, ENSG00000260285, ENSG00000260338, ENSG00000260342, ENSG00000260352, ENSG00000260375, ENSG00000260403, ENSG00000260404, ENSG00000260420, ENSG00000260430, ENSG00000260475, ENSG00000260479, ENSG00000260493, ENSG00000260498, ENSG00000260519, ENSG00000260526, ENSG00000260537, ENSG00000260565, ENSG00000260572, ENSG00000260608, ENSG00000260641, ENSG00000260657, ENSG00000260669,
ENSG00000260674, ENSG00000260702, ENSG00000260714, ENSG00000260729, ENSG00000260735, ENSG00000260742, ENSG00000260774, ENSG00000260778, ENSG00000260782, ENSG00000260806, ENSG00000260828, ENSG00000260836, ENSG00000260861, ENSG00000260874, ENSG00000260877, ENSG00000260914, ENSG00000260927, ENSG00000260992, ENSG00000261029, ENSG00000261054, ENSG00000261067, ENSG00000261071, ENSG00000261092, ENSG00000261094, ENSG00000261130,
ENSG00000261202, ENSG00000261220, ENSG00000261226, ENSG00000261227, ENSG00000261242, ENSG00000261416, ENSG00000261420, ENSG00000261423, ENSG00000261431, ENSG00000261459, ENSG00000261471, ENSG00000261485, ENSG00000261514, ENSG00000261553, ENSG00000261574, ENSG00000261575, ENSG00000261595, ENSG00000261606, ENSG00000261717, ENSG00000261727, ENSG00000261832, ENSG00000261884, ENSG00000261886, ENSG00000262099, ENSG00000262271,
ENSG00000262302, ENSG00000262304, ENSG00000262352, ENSG00000262420, ENSG00000262445, ENSG00000262481, ENSG00000262560, ENSG00000262583, ENSG00000262587, ENSG00000262633, ENSG00000262660, ENSG00000262681, ENSG00000262703, ENSG00000262728, ENSG00000262759, ENSG00000262772, ENSG00000262801, ENSG00000262810, ENSG00000262879, ENSG00000262962, ENSG00000263013, ENSG00000263020, ENSG00000263063, ENSG00000263212, ENSG00000263219,
ENSG00000263293, ENSG00000263307, ENSG00000263370, ENSG00000263450, ENSG00000263620, ENSG00000263627, ENSG00000263809, ENSG00000263862, ENSG00000263884, ENSG00000263917, ENSG00000263934, ENSG00000263963, ENSG00000264031, ENSG00000264057, ENSG00000264070, ENSG00000264138, ENSG00000264187, ENSG00000264193, ENSG00000264300, ENSG00000264404, ENSG00000264431, ENSG00000264443, ENSG00000264488, ENSG00000264538, ENSG00000264545,
ENSG00000264589, ENSG00000264630, ENSG00000264663, ENSG00000264772, ENSG00000264920, ENSG00000265008, ENSG00000265028, ENSG00000265118, ENSG00000265168, ENSG00000265257, ENSG00000265342, ENSG00000265451, ENSG00000265758, ENSG00000265888, ENSG00000266036, ENSG00000266153, ENSG00000266202, ENSG00000266288, ENSG00000266302, ENSG00000266356, ENSG00000266473, ENSG00000266501, ENSG00000266575, ENSG00000266824, ENSG00000266844,
ENSG00000266904, ENSG00000266913, ENSG00000266929, ENSG00000266933, ENSG00000266950, ENSG00000266969, ENSG00000267001, ENSG00000267002, ENSG00000267022, ENSG00000267036, ENSG00000267059, ENSG00000267084, ENSG00000267102, ENSG00000267110, ENSG00000267120, ENSG00000267121, ENSG00000267140, ENSG00000267144, ENSG00000267145, ENSG00000267166, ENSG00000267168, ENSG00000267173, ENSG00000267174, ENSG00000267179, ENSG00000267191,
ENSG00000267209, ENSG00000267228, ENSG00000267239, ENSG00000267261, ENSG00000267265, ENSG00000267268, ENSG00000267278, ENSG00000267280, ENSG00000267282, ENSG00000267299, ENSG00000267312, ENSG00000267314, ENSG00000267321, ENSG00000267322, ENSG00000267325, ENSG00000267334, ENSG00000267340, ENSG00000267360, ENSG00000267375, ENSG00000267383, ENSG00000267385, ENSG00000267395, ENSG00000267416, ENSG00000267422, ENSG00000267426,
ENSG00000267432, ENSG00000267475, ENSG00000267477, ENSG00000267507, ENSG00000267518, ENSG00000267519, ENSG00000267530, ENSG00000267552, ENSG00000267581, ENSG00000267583, ENSG00000267598, ENSG00000267654, ENSG00000267658, ENSG00000267676, ENSG00000267699, ENSG00000267717, ENSG00000267733, ENSG00000267740, ENSG00000267745, ENSG00000267750, ENSG00000267751, ENSG00000267764, ENSG00000267767, ENSG00000267775, ENSG00000267827,
ENSG00000267852, ENSG00000267858, ENSG00000267905, ENSG00000267986, ENSG00000268061, ENSG00000268107, ENSG00000268133, ENSG00000268157, ENSG00000268163, ENSG00000268173, ENSG00000268230, ENSG00000268266, ENSG00000268267, ENSG00000268364, ENSG00000268400, ENSG00000268510, ENSG00000268575, ENSG00000268643, ENSG00000268744, ENSG00000268750, ENSG00000268784, ENSG00000268790, ENSG00000268804, ENSG00000268858, ENSG00000268870,
ENSG00000268889, ENSG00000269026, ENSG00000269038, ENSG00000269054, ENSG00000269138, ENSG00000269139, ENSG00000269145, ENSG00000269181, ENSG00000269243, ENSG00000269303, ENSG00000269307, ENSG00000269388, ENSG00000269403, ENSG00000269473, ENSG00000269476, ENSG00000269514, ENSG00000269533, ENSG00000269588, ENSG00000269590, ENSG00000269680, ENSG00000269737, ENSG00000269749, ENSG00000269755, ENSG00000269800, ENSG00000269859,
ENSG00000269921, ENSG00000269961, ENSG00000269968, ENSG00000270024, ENSG00000270084, ENSG00000270136, ENSG00000270149, ENSG00000270177, ENSG00000270269, ENSG00000270299, ENSG00000270316, ENSG00000270332, ENSG00000270344, ENSG00000270419, ENSG00000270549, ENSG00000270562, ENSG00000270578, ENSG00000270591, ENSG00000270604, ENSG00000270673, ENSG00000270694, ENSG00000270708, ENSG00000270748, ENSG00000270761, ENSG00000270775,
ENSG00000270846, ENSG00000270876, ENSG00000271002, ENSG00000271013, ENSG00000271022, ENSG00000271040, ENSG00000271048, ENSG00000271049, ENSG00000271099, ENSG00000271119, ENSG00000271137, ENSG00000271264, ENSG00000271278, ENSG00000271284, ENSG00000271335, ENSG00000271361, ENSG00000271380, ENSG00000271418, ENSG00000271430, ENSG00000271437, ENSG00000271443, ENSG00000271495, ENSG00000271538, ENSG00000271559, ENSG00000271576,
ENSG00000271680, ENSG00000271727, ENSG00000271741, ENSG00000271784, ENSG00000271849, ENSG00000271853, ENSG00000271855, ENSG00000271888, ENSG00000271918, ENSG00000271938, ENSG00000271949, ENSG00000271991, ENSG00000272053, ENSG00000272057, ENSG00000272081, ENSG00000272086, ENSG00000272104, ENSG00000272145, ENSG00000272146, ENSG00000272162, ENSG00000272172, ENSG00000272192, ENSG00000272195, ENSG00000272205, ENSG00000272250,
ENSG00000272259, ENSG00000272269, ENSG00000272273, ENSG00000272277, ENSG00000272281, ENSG00000272282, ENSG00000272384, ENSG00000272410, ENSG00000272438, ENSG00000272446, ENSG00000272459, ENSG00000272476, ENSG00000272502, ENSG00000272523, ENSG00000272524, ENSG00000272525, ENSG00000272556, ENSG00000272562, ENSG00000272617, ENSG00000272645, ENSG00000272647, ENSG00000272657, ENSG00000272662, ENSG00000272663, ENSG00000272677,
ENSG00000272693, ENSG00000272721, ENSG00000272741, ENSG00000272752, ENSG00000272762, ENSG00000272772, ENSG00000272789, ENSG00000272822, ENSG00000272834, ENSG00000272853, ENSG00000272869, ENSG00000272888, ENSG00000272894, ENSG00000272896, ENSG00000272916, ENSG00000272921, ENSG00000272931, ENSG00000272933, ENSG00000272969, ENSG00000272980, ENSG00000272994, ENSG00000273004, ENSG00000273015, ENSG00000273025, ENSG00000273049,
ENSG00000273106, ENSG00000273137, ENSG00000273154, ENSG00000273155, ENSG00000273171, ENSG00000273179, ENSG00000273184, ENSG00000273189, ENSG00000273217, ENSG00000273249, ENSG00000273259, ENSG00000273269, ENSG00000273270, ENSG00000273272, ENSG00000273297, ENSG00000273299, ENSG00000273331, ENSG00000273341, ENSG00000273345, ENSG00000273407, ENSG00000273432, ENSG00000273472, ENSG00000273537, ENSG00000273596, ENSG00000273654,
ENSG00000273674, ENSG00000273701, ENSG00000273724, ENSG00000273734, ENSG00000273961, ENSG00000273974, ENSG00000273998, ENSG00000274055, ENSG00000274075, ENSG00000274086, ENSG00000274154, ENSG00000274235, ENSG00000274259, ENSG00000274269, ENSG00000274322, ENSG00000274328, ENSG00000274430, ENSG00000274605, ENSG00000274748, ENSG00000274760, ENSG00000274775, ENSG00000274823, ENSG00000274874, ENSG00000274922, ENSG00000274934,
ENSG00000275017, ENSG00000275033, ENSG00000275161, ENSG00000275198, ENSG00000275294, ENSG00000275372, ENSG00000275386, ENSG00000275395, ENSG00000275406, ENSG00000275437, ENSG00000275448, ENSG00000275559, ENSG00000275613, ENSG00000275634, ENSG00000275645, ENSG00000275646, ENSG00000275656, ENSG00000275674, ENSG00000275688, ENSG00000275693, ENSG00000275875, ENSG00000275942, ENSG00000275944, ENSG00000276087, ENSG00000276089,
ENSG00000276116, ENSG00000276141, ENSG00000276185, ENSG00000276225, ENSG00000276302, ENSG00000276385, ENSG00000276386, ENSG00000276397, ENSG00000276418, ENSG00000276428, ENSG00000276470, ENSG00000276528, ENSG00000276609, ENSG00000276678, ENSG00000276706, ENSG00000276718, ENSG00000276784, ENSG00000276805, ENSG00000276991, ENSG00000277013, ENSG00000277072, ENSG00000277108, ENSG00000277142, ENSG00000277269, ENSG00000277324,
ENSG00000277444, ENSG00000277460, ENSG00000277469, ENSG00000277496, ENSG00000277511, ENSG00000277524, ENSG00000277553, ENSG00000277583, ENSG00000277599, ENSG00000277602, ENSG00000277653, ENSG00000277715, ENSG00000277782, ENSG00000277809, ENSG00000277830, ENSG00000277941, ENSG00000277986, ENSG00000278013, ENSG00000278050, ENSG00000278055, ENSG00000278144, ENSG00000278324, ENSG00000278400, ENSG00000278454, ENSG00000278708,
ENSG00000278861, ENSG00000278863, ENSG00000278922, ENSG00000278926, ENSG00000278951, ENSG00000278952, ENSG00000278953, ENSG00000278962, ENSG00000278982, ENSG00000278998, ENSG00000279041, ENSG00000279048, ENSG00000279063, ENSG00000279069, ENSG00000279086, ENSG00000279114, ENSG00000279119, ENSG00000279140, ENSG00000279152, ENSG00000279155, ENSG00000279157, ENSG00000279164, ENSG00000279174, ENSG00000279176, ENSG00000279198

Factor: BCL6 (BCL6 transcription repressor)
